# Naive T(Th0) cell, Pluripotent stem cell

Organism: Mus musculus
Source: CellMarker 2.0
Tissue: Pluripotent stem cell
Condition: normal

Marker genes (1):
- Gata3 (GATA binding protein 3): experiment (PMID 33526011)

Cell Ontology: CL:0000898
Papers: Single-cell RNA-seq reveals a concomitant delay in differentiation and cell cycle of aged hematopoietic stem cells. BMC biology 2021 (PMID 33526011)
